Organism: Mus musculus
Source: Enrichr library MGI Mammalian Phenotype 2017
Set type: genes associated with a phenotype

Genes (15):
- Mogs (mannosyl-oligosaccharide glucosidase)
- Col10a1 (collagen, type X, alpha 1)
- Mmp15 (matrix metallopeptidase 15)
- Ikzf1 (IKAROS family zinc finger 1)
- Tnfrsf11a (tumor necrosis factor receptor superfamily, member 11a, NFKB activator)
- Id2 (inhibitor of DNA binding 2)
- Cxcr5 (C-X-C motif chemokine receptor 5)
- Rorc (RAR-related orphan receptor gamma)
- Map3k14 (mitogen-activated protein kinase kinase kinase 14)
- Relb (Relb proto-oncogene, NFKB subunit)
- Lta (lymphotoxin A)
- Jak3 (Janus kinase 3)
- Ltb (lymphotoxin B)
- Tnfsf11 (tumor necrosis factor (ligand) superfamily, member 11)
- Tnf (tumor necrosis factor)

Set: MP:0008024 absent lymph nodes
